Compound: PD242780
Species: Homo sapiens
Database: Probes & Drugs

Targets (4):
- ADRA1D (adrenoceptor alpha 1D): biochemical pActivity 6.98
- HTR7 (5-hydroxytryptamine receptor 7): biochemical pActivity 8.15
- ADRA1A (adrenoceptor alpha 1A): biochemical pActivity 6.98
- ADRA1B (adrenoceptor alpha 1B): biochemical pActivity 6.98
